Cell line expression cluster 19: Non-specific - Unknown function
Homo sapiens, Human Protein Atlas

Genes (130):
- RAB20 (RAB20, member RAS oncogene family)
- WBP4 (WW domain binding protein 4)
- RFC3 (replication factor C subunit 3)
- CDK8 (cyclin dependent kinase 8)
- CCDC122 (coiled-coil domain containing 122)
- ERCC5 (ERCC excision repair 5, endonuclease)
- ZMYM5 (zinc finger MYM-type containing 5)
- GPALPP1 (GPALPP motifs containing 1)
- SLC67A2 (solute carrier family 67 member 2)
- CDC16 (cell division cycle 16)
- UCHL3 (ubiquitin C-terminal hydrolase L3)
- SUCLA2 (succinate-CoA ligase ADP-forming subunit beta)
- BORA (BORA aurora kinase A activator)
- CDADC1 (cytidine and dCMP deaminase domain containing 1)
- COMMD6 (COMM domain containing 6)
- TPP2 (tripeptidyl peptidase 2)
- ING1 (inhibitor of growth family member 1)
- TFDP1 (transcription factor Dp-1)
- MED4 (mediator complex subunit 4)
- GPR180 (G protein-coupled receptor 180)
- MRPS31 (mitochondrial ribosomal protein S31)
- MYCBP2 (MYC binding protein 2)
- CLYBL (citramalyl-CoA lyase)
- NUP58 (nucleoporin 58)
- XPO4 (exportin 4)
- ALG5 (ALG5 dolichyl-phosphate beta-glucosyltransferase)
- PDS5B (PDS5 cohesin associated factor B)
- STK24 (serine/threonine kinase 24)
- EXOSC8 (exosome component 8)
- POMP (proteasome maturation protein)
- RB1 (RB transcriptional corepressor 1)
- MTRF1 (mitochondrial translation release factor 1)
- EBPL (EBP like)
- KPNA3 (karyopherin subunit alpha 3)
- USP12 (ubiquitin specific peptidase 12)
- ENSG00000273748
- N4BP2L2 (NEDD4 binding protein 2 like 2)
- MIPEP (mitochondrial intermediate peptidase)
- NDFIP2 (Nedd4 family interacting protein 2)
- ALG11 (ALG11 alpha-1,2-mannosyltransferase)
- CUL4A (cullin 4A)
- COG6 (component of oligomeric golgi complex 6)
- DCUN1D2 (defective in cullin neddylation 1 domain containing 2)
- FBXL3 (F-box and leucine rich repeat protein 3)
- SPATA13 (spermatogenesis associated 13)
- HMGB1 (high mobility group box 1)
- PROSER1 (proline and serine rich 1)
- SUPT20H (SPT20 homolog, SAGA complex component)
- HNRNPA1L2 (heterogeneous nuclear ribonucleoprotein A1 like 2)
- ARHGEF7 (Rho guanine nucleotide exchange factor 7)
- DOCK9 (dedicator of cytokinesis 9)
- NUFIP1 (nuclear FMR1 interacting protein 1)
- AKAP11 (A-kinase anchoring protein 11)
- SLC9D1 (solute carrier family 9 member D1)
- TGDS (TDP-glucose 4,6-dehydratase)
- SLC25A15 (solute carrier family 25 member 15)
- ANKRD10 (ankyrin repeat domain 10)
- BRCA2 (BRCA2 DNA repair associated)
- LRCH1 (leucine rich repeats and calponin homology domain containing 1)
- MTIF3 (mitochondrial translational initiation factor 3)
- ENSG00000283208
- DIS3 (DIS3 exosome endoribonuclease and 3'-5' exoribonuclease)
- PSPC1 (paraspeckle component 1)
- ARGLU1 (arginine and glutamate rich 1)
- FNDC3A (fibronectin type III domain containing 3A)
- SAP18 (Sin3A associated protein 18)
- IPO5 (importin 5)
- CLN5 (CLN5 lysosomal BMP synthase)
- IFT88 (intraflagellar transport 88)
- MRPL57 (mitochondrial ribosomal protein L57)
- LAMP1 (lysosome associated membrane protein 1)
- VPS36 (vacuolar protein sorting 36 homolog)
- ESD (esterase D)
- KBTBD7 (kelch repeat and BTB domain containing 7)
- MPHOSPH8 (M-phase phosphoprotein 8)
- C11orf42 (chromosome 11 open reading frame 42)
- ZDHHC20 (zDHHC palmitoyltransferase 20)
- ZFC3H1 (zinc finger C3H1-type containing)
- DIAPH3 (diaphanous related formin 3)
- PCID2 (PCI domain containing 2)
- MBNL2 (muscleblind like splicing regulator 2)
- LIG4 (DNA ligase 4)
- PARP4 (poly(ADP-ribose) polymerase family member 4)
- TEX30 (testis expressed 30)
- RBM26 (RNA binding motif protein 26)
- COG3 (component of oligomeric golgi complex 3)
- DHRS12 (dehydrogenase/reductase 12)
- TBC1D4 (TBC1 domain family member 4)
- UBAC2 (UBA domain containing 2)
- MTMR6 (myotubularin related protein 6)
- LNX2 (ligand of numb-protein X 2)
- EEF1AKMT1 (EEF1A lysine methyltransferase 1)
- TM9SF2 (transmembrane 9 superfamily member 2)
- OBI1 (ORC ubiquitin ligase 1)
- USPL1 (ubiquitin specific peptidase like 1)
- KBTBD6 (kelch repeat and BTB domain containing 6)
- RNF6 (ring finger protein 6)
- ABHD13 (abhydrolase domain containing 13)
- UFM1 (ubiquitin fold modifier 1)
- NUDT15 (nudix hydrolase 15)
- ZMYM2 (zinc finger MYM-type containing 2)
- TMTC4 (transmembrane O-mannosyltransferase targeting cadherins 4)
- UPF3A (UPF3A regulator of nonsense mediated mRNA decay)
- CKAP2 (cytoskeleton associated protein 2)
- RASA3 (RAS p21 protein activator 3)
- GTF2F2 (general transcription factor IIF subunit 2)
- INTS6 (integrator complex subunit 6)
- MICU2 (mitochondrial calcium uptake 2)
- VWA8 (von Willebrand factor A domain containing 8)
- TUBGCP3 (tubulin gamma complex component 3)
- TRIM13 (tripartite motif containing 13)
- SETDB2 (SET domain bifurcated histone lysine methyltransferase 2)
- PIBF1 (progesterone immunomodulatory binding factor 1)
- HSPH1 (heat shock protein family H (Hsp110) member 1)
- MZT1 (mitotic spindle organizing protein 1)
- UGGT2 (UDP-glucose glycoprotein glucosyltransferase 2)
- RFXAP (regulatory factor X associated protein)
- NHLRC3 (NHL repeat containing 3)
- CHAMP1 (chromosome alignment maintaining phosphoprotein 1)
- CARS2 (cysteinyl-tRNA synthetase 2, mitochondrial)
- NEK3 (NIMA related kinase 3)
- GTF3A (general transcription factor IIIA)
- SUGT1 (SGT1 assembly cochaperone of MIS12 kinetochore complex)
- SKA3 (spindle and kinetochore associated complex subunit 3)
- SPRYD7 (SPRY domain containing 7)
- KATNAL1 (katanin catalytic subunit A1 like 1)
- CPAP (centrosome assembly and centriole elongation protein)
- NAA16 (N-alpha-acetyltransferase 16, NatA auxiliary subunit)
- POLR1D (RNA polymerase I and III subunit D)
- NAXD (NAD(P)HX dehydratase)
